Pathway: Protein Synthesis: Histidine
Species: Homo sapiens
Database: PathWhiz, Enrichment Map gene sets
Identifier: PW112929

Genes (80):
FAU HARS1 RACK1 RPL10 RPL10A RPL11 RPL12 RPL13 RPL13A RPL14 RPL15 RPL17 RPL18 RPL18A RPL19 RPL21 RPL22 RPL23 RPL23A RPL24 RPL26 RPL27 RPL27A RPL28 RPL29
RPL3 RPL30 RPL31 RPL32 RPL34 RPL35 RPL35A RPL36 RPL36A RPL37 RPL37A RPL38 RPL39 RPL4 RPL41 RPL5 RPL6 RPL7 RPL7A RPL8 RPL9P8 RPLP0 RPLP1 RPLP2 RPS10
RPS11 RPS12 RPS13 RPS14 RPS15 RPS15A RPS16 RPS17 RPS18 RPS19 RPS2 RPS20 RPS21 RPS23 RPS24 RPS25 RPS26 RPS27 RPS28 RPS29 RPS3 RPS3A RPS4X RPS5 RPS6
RPS7 RPS8 RPS9 RPSA UBA52
